GO term: THO complex
Organism: Gallus gallus
Source: Gene Ontology annotations
Aspect: cellular component
Evidence codes: IEA electronic annotation
The THO complex is a nuclear complex that is required for transcription elongation through genes containing tandemly repeated DNA sequences. The THO complex is also part of the TREX (TRanscription EXport) complex that is involved in coupling transcription to export of mRNAs to the cytoplasm. In S. cerevisiae, it is composed of four subunits: Hpr1p, Tho2p, Thp1p, and Mft1p, while the human complex is composed of 7 subunits.
Identifier: GO:0000347
Parent terms: is a nuclear protein-containing complex
Child terms with annotated genes: THO complex part of transcription export complex (4)

Genes annotated directly (3):
- THOC2 (THO complex 2): part of, IEA
- THOC5 (THO complex 5): part of, IEA
- THOC7 (THO complex 7): part of, IEA

Further genes annotated to more specific terms (2):
NLRP1L, THOC3
